Organism: Homo sapiens
Source: Gene Ontology annotations
Aspect: biological process
Evidence codes: IBA biological aspect of ancestor; IDA direct assay; IEA electronic annotation; IMP mutant phenotype; ISS sequence or structural similarity; TAS traceable author statement

Genes annotated directly (9):
- RAP1A (RAP1A, member of RAS oncogene family): involved in, ISS; IEA
- NTRK1 (neurotrophic receptor tyrosine kinase 1): involved in, IMP PMID:1281417; ISS; IBA; IEA
- NTRK3 (neurotrophic receptor tyrosine kinase 3): involved in, IBA
- CIB1 (calcium and integrin binding 1): involved in, IDA PMID:21215777
- STMN2 (stathmin 2): involved in, IDA PMID:21215777
- EHD1 (EH domain containing 1): involved in, ISS; IEA
- MAPT (microtubule associated protein tau): involved in, TAS (occurs in hippocampal granule cell) PMID:28386764
- AKT1 (AKT serine/threonine kinase 1): involved in, IMP PMID:20605787
- RAPGEF1 (Rap guanine nucleotide exchange factor 1): involved in, IDA PMID:17724123

Genes annotated directly: involved in, IEA (20):
- APP (amyloid beta precursor protein)
- ARF6 (ARF GTPase 6)
- ARPC3 (actin related protein 2/3 complex subunit 3)
- BPTF (bromodomain PHD finger transcription factor)
- CALCA (calcitonin related polypeptide alpha)
- CBL (Cbl proto-oncogene)
- CREB1 (cAMP responsive element binding protein 1)
- CRK (CRK proto-oncogene, adaptor protein)
- CSNK1E (casein kinase 1 epsilon)
- CSTF2 (cleavage stimulation factor subunit 2)
- DYNC1LI2 (dynein cytoplasmic 1 light intermediate chain 2)
- E2F1 (E2F transcription factor 1)
- FBXO43 (F-box protein 43)
- FOXO3 (forkhead box O3)
- HES1 (hes family bHLH transcription factor 1)
- KAT2A (lysine acetyltransferase 2A)
- LCN2 (lipocalin 2)
- PARP1 (poly(ADP-ribose) polymerase 1)
- PTPN1 (protein tyrosine phosphatase non-receptor type 1)
- USP8 (ubiquitin specific peptidase 8)

Genes annotated directly: involved in, ISS (5):
ACAP2, RAB35, MAGI2, KIDINS220, RAPGEF2

Further genes annotated to more specific terms (13):
- BDNF (brain derived neurotrophic factor)
- EEF2 (eukaryotic translation elongation factor 2)
- EEF2K (eukaryotic elongation factor 2 kinase)
- EIF4A3 (eukaryotic translation initiation factor 4A3)
- GRIA1 (glutamate ionotropic receptor AMPA type subunit 1)
- NGF
- NTF3 (neurotrophin 3)
- NTF4 (neurotrophin 4)
- NTRK2 (neurotrophic receptor tyrosine kinase 2)
- SH3GL2 (SH3 domain containing GRB2 like 2, endophilin A1)
- SHOC2 (SHOC2 leucine rich repeat scaffold protein)
- TMEM108 (transmembrane protein 108)
- WASF1 (WASP family member 1)

GO term: cellular response to nerve growth factor stimulus
A process that results in a change in state or activity of a cell (in terms of movement, secretion, enzyme production, gene expression, etc.) as a result of a nerve growth factor stimulus.
Identifier: GO:1990090
Synonyms: cellular response to NGF
Parent terms: is a cellular response to growth factor stimulus; is a response to nerve growth factor
Child terms with annotated genes: nerve growth factor signaling pathway (11); cellular response to brain-derived neurotrophic factor stimulus (9)
